# platelet-derived growth factor receptor-ligand complex

Organism: Rattus norvegicus
Source: Gene Ontology annotations
Aspect: cellular component
Evidence codes: ISO sequence orthology

A tetrameric protein complex consisting of two platelet-derived growth factor (PDGF) receptor subunits and two PDGF ligand subunits. Binding of the PDGF ligand dimer to the PDGF receptor in the plasma membrane induces receptor dimerization and activation. PDGFs are involved in a wide variety of signaling processes and are found in all vertebrates. At least two different receptor chains (A and B) and four types of ligand chains (A, B, C, and D) are known forming a wide variety of combinations of receptor-ligand complexes.

Genes annotated directly (2):
- Pdgfra (platelet derived growth factor receptor alpha): part of, ISO
- Pdgfa (platelet derived growth factor subunit A): part of, ISO

Identifier: GO:1990270
Synonyms: PDGF receptor-ligand complex
Parent terms: is a plasma membrane protein complex
